# MP_INCREASED_SKELETAL_MUSCLE_CELL_GLUCOSE_UPTAKE

Organism: Mus musculus
Source: MSigDB 2026.2.Mm, Mammalian Phenotype Ontology

increased ability of any skeletal muscle cells to take in glucose

Members (12):
Inpp5k, Kcna3, Prkaa2, Prkca, Txnip, Slc13a5, Cebpb, Ank2, Pik3r1, Abcc9, Cbl, Abhd6

Exact source: MP:0031619
